Compound: PD231436
Species: Homo sapiens
Database: Probes & Drugs

Targets (4):
- MAPT (microtubule associated protein tau): biochemical pActivity 6.1
- POLB (DNA polymerase beta): biochemical pActivity 4.75
- RXFP1 (relaxin family peptide receptor 1): biochemical pActivity 4.45
- TP53 (tumor protein p53): biochemical pActivity 5.12
